# Iron Homeostasis Mus musculus WP1596

Organism: Mus musculus
Source: Enrichr library WikiPathways 2016
Set type: genes taking part in a curated pathway
Resource: http://www.wikipathways.org/index.php/Download_Pathways

Genes (12):
Trf Fth1 FTL Hfe Hjv Il1a Il6 Il6ra Ireb2 Slc40a1 Tfr2 Tnf
